Phenotype: abnormal sex gland physiology
Species: Mus musculus
Database: Mouse Genome Informatics, Mammalian Phenotype annotations of single-gene genotypes
Description: any functional anomaly of any of the organized aggregations of cells that function as secretory or excretory organs and are associated with reproduction
Identifier: MP:0005647
Synonyms: abnormal genitalia gland physiology; abnormal gland of genitalia physiology; abnormal reproductive gland physiology; abnormal reproductive system gland physiology; abnormal sex gland function
Parent terms: is a abnormal reproductive system physiology; is a abnormal gland physiology
Child terms with annotated genes: abnormal sex gland secretion (19); abnormal female reproductive gland physiology (62); abnormal male reproductive gland physiology (78); preputial gland inflammation (2)

Genes whose perturbation gives this phenotype (2):
- Npr1 (natriuretic peptide receptor 1): Npr1<tm1Mae>/Npr1<tm1Mae> PMID:10537139; Npr1<tm1(Npr1)Unc>/Npr1<tm1(Npr1)Unc> PMID:10537139
- Safb (scaffold attachment factor B): Safb<tm1So>/Safb<tm1So> PMID:15798188

Further genes annotated to more specific terms (134):
- Akap12 (A kinase anchor protein 12)
- Spocd1 (SPOC domain containing 1)
- Lhcgr (luteinizing hormone/choriogonadotropin receptor)
- Cpeb3 (cytoplasmic polyadenylation element binding protein 3)
- Uchl1 (ubiquitin carboxy-terminal hydrolase L1)
- Acsbg1 (acyl-CoA synthetase bubblegum family member 1)
- Crybb2 (crystallin, beta B2)
- Mast4 (microtubule associated serine/threonine kinase family member 4)
- Btbd18 (BTB domain containing 18)
- Htr3a (5-hydroxytryptamine (serotonin) receptor 3A)
- Irs2 (insulin receptor substrate 2)
- Tet1 (tet methylcytosine dioxygenase 1)
- Ldhc (lactate dehydrogenase C)
- Pik3cb (phosphatidylinositol-4,5-bisphosphate 3-kinase catalytic subunit beta)
- Catsperq (catsper channel auxiliary subunit theta)
- Aqp8 (aquaporin 8)
- Nfe2l2 (nuclear factor, erythroid derived 2, like 2)
- Efna5 (ephrin A5)
- Cep63 (centrosomal protein 63)
- Ntrk2 (neurotrophic tyrosine kinase, receptor, type 2)
- Hsf2 (heat shock factor 2)
- Nr0b2 (nuclear receptor subfamily 0, group B, member 2)
- Il33 (interleukin 33)
- Ahr (aryl-hydrocarbon receptor)
- Gal (galanin and GMAP prepropeptide)
- Asb17 (ankyrin repeat and SOCS box-containing 17)
- Pias2 (protein inhibitor of activated STAT 2)
- Aire (autoimmune regulator)
- Mei4 (meiotic double-stranded break formation protein 4)
- Tgfb2 (transforming growth factor, beta 2)
- Bmi1 (Bmi1 proto-oncogene, polycomb ring finger)
- Lhx8 (LIM homeobox protein 8)
- Fzd4 (frizzled class receptor 4)
- Baz1a (bromodomain adjacent to zinc finger domain 1A)
- Tbpl2 (TATA box binding protein like 2)
- Elac2 (elaC ribonuclease Z 2)
- Ccdc38 (coiled-coil domain containing 38)
- Kpna6 (karyopherin subunit alpha 6)
- Cdkn1b (cyclin dependent kinase inhibitor 1B)
- Pramel1 (PRAME like 1)
- Zglp1 (zinc finger, GATA-like protein 1)
- Tmprss2 (transmembrane protease, serine 2)
- Xpo4 (exportin 4)
- Alk (anaplastic lymphoma kinase)
- H3f4 (H3.4 histone, cluster member)
- Vip (vasoactive intestinal polypeptide)
- Mex3b (mex3 RNA binding family member B)
- Nr2c2 (nuclear receptor subfamily 2, group C, member 2)
- Grem2 (gremlin 2, DAN family BMP antagonist)
- Fads2 (fatty acid desaturase 2)
- Pld6 (phospholipase D family member 6)
- Meiob (meiosis specific with OB domains)
- Atr (ataxia telangiectasia and Rad3 related)
- Ide (insulin degrading enzyme)
- Tulp2 (TUB like protein 2)
- Sirt1 (sirtuin 1)
- Npc1 (NPC intracellular cholesterol transporter 1)
- Nkx3-1 (NK3 homeobox 1)
- Abhd2 (abhydrolase domain containing 2)
- Arid4a (AT-rich interaction domain 4A)
- Sgms1 (sphingomyelin synthase 1)
- Scrib (scribbled planar cell polarity)
- Sohlh2 (spermatogenesis and oogenesis specific basic helix-loop-helix 2)
- Rpl39l (ribosomal protein L39-like)
- Foxs1 (forkhead box S1)
- Gt(ROSA)26Sor (gene trap ROSA 26, Philippe Soriano)
- Taf4b (TATA-box binding protein associated factor 4b)
- Cry1 (cryptochrome circadian regulator 1)
- Gclm (glutamate-cysteine ligase, modifier subunit)
- Mirc33
- Wt1 (WT1 transcription factor)
- Prkaa1 (protein kinase, AMP-activated, alpha 1 catalytic subunit)
- Galnt3 (polypeptide N-acetylgalactosaminyltransferase 3)
- 4930590J08Rik (RIKEN cDNA 4930590J08 gene)
- Nr1h3 (nuclear receptor subfamily 1, group H, member 3)
- Kif1c (kinesin family member 1C)
- Pithd1 (PITH (C-terminal proteasome-interacting domain of thioredoxin-like) domain containing 1)
- Gnrh1 (gonadotropin releasing hormone 1)
- Cyp19a1 (cytochrome P450, family 19, subfamily a, polypeptide 1)
- Figla (folliculogenesis specific basic helix-loop-helix)
- Foxl2 (forkhead box L2)
- Kif18a (kinesin family member 18A)
- Tnf (tumor necrosis factor)
- Cfap61 (cilia and flagella associated protein 61)
- Tmco1 (transmembrane and coiled-coil domains 1)
- Clpp (caseinolytic mitochondrial matrix peptidase proteolytic subunit)
- Nos3 (nitric oxide synthase 3, endothelial cell)
- Edn2 (endothelin 2)
- Ptgs2 (prostaglandin-endoperoxide synthase 2)
- Mcm9 (minichromosome maintenance 9 homologous recombination repair factor)
- Fanca (Fanconi anemia, complementation group A)
- Ttll9 (tubulin tyrosine ligase-like family, member 9)
- Lgals3 (lectin, galactose binding, soluble 3)
- Csf1r (colony stimulating factor 1 receptor)
- Tsga8 (testis specific gene A8)
- Ghr (growth hormone receptor)
- Gsx1 (GS homeobox 1)
- Lgr4 (leucine-rich repeat-containing G protein-coupled receptor 4)
- Relb (Relb proto-oncogene, NFKB subunit)
- Esr1 (estrogen receptor 1 (alpha))
- Pfn4 (profilin family, member 4)
- Ggnbp2 (gametogenetin binding protein 2)
- Nkx2-1 (NK2 homeobox 1)
- Ankrd31 (ankyrin repeat domain 31)
- Ndufa13 (NADH:ubiquinone oxidoreductase subunit A13)
- Hoxb13 (homeobox B13)
- Frey1 (Frey regulator of sperm-oocyte fusion 1)
- Knstrn (kinetochore-localized astrin/SPAG5 binding)
- Gja1 (gap junction protein, alpha 1)
- Chst8 (carbohydrate sulfotransferase 8)
- Lhb (luteinizing hormone beta)
- Prl3c1 (prolactin family 3, subfamily c, member 1)
- Cebpb (CCAAT/enhancer binding protein beta)
- Gata4 (GATA binding protein 4)
- Kash5 (KASH domain containing 5)
- Rspo1 (R-spondin 1)
- Eaf2 (ELL associated factor 2)
- Ptgfr (prostaglandin F receptor)
- Adra1b (adrenergic receptor, alpha 1b)
- Swsap1 (SWIM type zinc finger 7 associated protein 1)
- Stat5a (signal transducer and activator of transcription 5A)
- Serpine2 (serine (or cysteine) peptidase inhibitor, clade E, member 2)
- Fshr (follicle stimulating hormone receptor)
- Rnf138 (ring finger protein 138)
- Lhx3 (LIM homeobox protein 3)
- Sun1 (Sad1 and UNC84 domain containing 1)
- Slc14a1 (solute carrier family 14 (urea transporter), member 1)
- Wfdc15a (WAP four-disulfide core domain 15A)
- Cyp7b1 (cytochrome P450, family 7, subfamily b, polypeptide 1)
- Inha (inhibin alpha)
- Rnf216 (ring finger protein 216)
- Csf1 (colony stimulating factor 1 (macrophage))
- Slc33a1 (solute carrier family 33 (acetyl-CoA transporter), member 1)
- Zswim7 (zinc finger SWIM-type containing 7)
